# SNU449 LIVER TenPx39

Organism: Homo sapiens
Source: Enrichr library CCLE Proteomics 2020
Set type: proteins with high abundance in a cell line or tissue by mass spectrometry
Resource: https://portals.broadinstitute.org/ccle

Genes (366):
POLR3C, SERINC3, TIMM22, TOMM22, BCCIP, ECHDC3, GULP1, MAP7D2, KREMEN2, LRRFIP1, PTAR1, CARD14, LIX1L, PRXL2A, MGARP, SNX22, EPN2, YME1L1, BNIP3L, PRMT1, KIFC3, EXOSC2, COMMD10, GBA2, TK1,
ERAL1, RIOX1, NLE1, ZFTRAF1, EIF3L, PEG10, CEP164, FGG, LGALS1, VLDLR, SHOC2, FN3KRP, PON3, ORC4, CNN3, CSGALNACT2, PET117, OXA1L, FAM53B, ACOT2, PTMS, DUSP3, ANLN, ALDH1A1, COL6A3,
CDC42BPA, SNX16, IARS2, CENPF, STK32C, SYNE1, TMEM11, MACF1, CUEDC1, TMEM65, RAB29, DMTF1, OLFM1, PDE6C, CLTC, LAMB1, CDH16, RBPMS2, PTRH2, RASAL1, TAGLN, ROGDI, IQGAP3, SYNM, RAB5IF,
GNPAT, EIF3H, ENAH, CCT5, EIF3E, AKR1D1, NSA2, DNAJC1, ROBO1, CEP250, NFYB, ABCB4, PCDHGB2, ZNF512B, CCDC15, ERO1B, CNN1, PRPF38A, ADAM9, TRIM11, FNBP1L, UCK1, ACOT9, DOCK4, TCTN2,
UBE4B, RLF, KLHL36, NENF, HERC2, STRA13, FOXRED2, NRG1, FAM171A1, SCO2, USP10, CLN3, WNT5A, TP53BP2, MALSU1, IRS1, FAM89A, PNMA1, ABCB1, PADI2, ALKBH1, KCTD1, MAVS, MPZL1, FLNA,
SLC2A6, SCAMP3, DPYSL4, HSPA1L, WDR26, RAB3B, ANTXR1, DDX46, JMJD6, FZD7, FILIP1L, TSPAN14, DST, ORC5, C1orf35, ARF6, MAGI2, SYNPO2, RUNX1T1, MCM3, TKT, RASSF7, RNF185, RTL8A, KIF20B,
CPEB2, AXL, FSTL5, LAMC1, PKMYT1, PRKDC, SORBS3, RWDD1, CYP3A5, MYCN, ARHGAP29, EIF3M, PARD3, BICC1, HAVCR1, RPP30, KPNA2, AMER1, TRIP6, PSMD7, CEP72, VMP1, CCT7, SLC29A1, ACBD6,
POLE2, KLHL7, COLGALT2, SOX9, CDC123, FERMT2, RBBP5, PALM, DIRAS2, ALK, DAXX, AURKA, RANGAP1, RSU1, SOX12, TNFRSF10A, IP6K2, NID1, RBPMS, NECTIN2, CDK5RAP1, EML1, AHNAK2, PADI3, PTK2,
H1-1, MASTL, TMUB2, HNRNPH3, KANK4, SRF, PDCL3, FMN2, MGAT4B, P4HA2, POMK, RASAL2, RFLNB, PSME3, ZMYND11, TNS3, TYW5, RBMS1, ARSL, CPNE7, CCAR2, PSMA3, TMEM230, CCDC32, AP4B1,
RRAS, FSTL1, ITGA3, MTCL3, NT5DC3, GRAMD1A, TRAM2, SPON2, MCM8, CBX7, ARLN, AGTRAP, CAMSAP2, TFB2M, ACTN4, NAV3, CNIH4, STK3, KIF14, PLEKHG4B, BIRC2, HEXIM1, FKBP14, TPRKB, CLMN,
PSMB3, NRDE2, MYLK, SLC49A4, MID1, TRIM9, PPME1, OCC1, LGALS8, AIDA, SCG2, RAB2A, ITPRID2, PDLIM7, IVNS1ABP, GPS1, SEPTIN9, UPF2, BMF, HSPA1A, GNB5, MTHFD2L, TOM1L1, MRS2, ATG9A,
LYPLAL1, NMT1, RBX1, FASTKD2, SEPTIN2, MIF4GD, NCOA3, NOP53, FASTKD4, WRN, FZD2, ACTN1, PVR, KANK2, LOXL2, BGN, KAT6A, PCDHB8, PSMB5, ZC4H2, DCTN3, DCAF6, ESYT1, THBS2, MTERF3,
ARHGAP21, ADAM19, HSPBP1, DHTKD1, KIRREL1, NRP1, ESM1, MYOM2, AQP1, NME6, FXR1, GPRASP1, CAPZA2, DESI2, CACUL1, COPS7B, YWHAH, SVIL, SIRT1, EFNA5, SLC39A6, TRIM23, RECK, MPEG1, PPP1CC,
ANKRD2, VANGL2, SPTBN4, BCAR1, EPB41L2, PAX9, MED14, CAVIN1, GATA4, AKAP5, EIF3C, PBK, AK5, EIF3K, COL1A2, IGFBP7, IDNK, ZNF738, DENND2A, DDX42, PPP2R1A, BBS9, TOR3A, EIF3F, CGNL1,
SLC16A2, MRPL10, TMEM160, POGLUT2, PPP1CA, NEXN, RAB3C, PSEN2, SHOX2, TLCD4, VMA21, TLE4, MPDZ, TIMM9, GTF2A2, TSPAN4
